# FZD2

Organism: Homo sapiens
Source: Harmonizome dataset Pathway Commons Protein-Protein Interactions
Set type: interacting protein
Association: protein-protein associations from low-throughput or high-throughput protein-protein interaction data
Measurement: association by data aggregation

frizzled class receptor 2. This intronless gene is a member of the frizzled gene family. Members of this family encode seven-transmembrane domain proteins that are receptors for the wingless type MMTV integration site family of signaling proteins. This gene encodes a protein that is coupled to the beta-catenin canonical signaling pathway. Competition between the wingless-type MMTV integration site family, member 3A and wingless-type MMTV integration site family, member 5A gene products for binding of this protein is thought to regulate the beta-catenin-dependent and -independent pathways. [provided by RefSeq, Dec 2010] (NCBI Entrez Gene Database, 2535)

Genes (73):
GNB1, DKK1, NFATC3, YES1, PRKCD, CLTB, WNT5A, PPP3CB, GNG8, AP2S1, GNG3, GNB3, PRKCA, MAPK10, DVL1, NOS3, ROR2, RAC1, PARD6A, GNB2, DVL2, PRKCG, MAPK9, SOST, PTK2B,
GNAQ, GNG10, MAPK1, SAG, MAPK8, UBC, FKBP1A, CSNK1G2, GNG13, SPHK1, DKK4, CALM1, CDC42, CSNK1A1, DVL3, DACT1, GNG7, MAPK3, GNG2, CLTA, PRKCB, CLTC, KREMEN1, CAMK2A, WNT3A,
GNA11, GNA15, GNG12, ARRB1, DLG4, GNG4, PTK2, AP2M1, CTNNB1, KREMEN2, GNA14, AP2B1, ARRB2, AP2A1, RASGRP2, NFATC2, GNB4, DKK2, ARR3, GNG5, LRP6, AP2A2, LRP5

Link: http://www.ncbi.nlm.nih.gov/gene/2535
